GO0048646 anatomical structure formation involved in morphogenesis
Homo sapiens, miEAA, miRWalk GO mature

microRNAs (19):
hsa-miR-92b-3p, hsa-miR-100-5p, hsa-miR-200a-3p, hsa-miR-378a-3p, hsa-miR-16-5p, hsa-miR-124-3p, hsa-miR-433-3p, hsa-miR-335-5p, hsa-miR-7-5p, hsa-miR-93-5p, hsa-miR-92a-3p, hsa-let-7f-5p, hsa-miR-26b-5p, hsa-miR-423-5p, hsa-miR-141-3p, hsa-miR-1-3p, hsa-miR-132-3p, hsa-miR-34a-5p, hsa-miR-148b-3p
